GOMF_SIGNAL_SEQUENCE_RECEPTOR_ACTIVITY
Homo sapiens, MSigDB 2026.2.Hs, GO molecular function

signal sequence receptor activity

Exact source: GO:0005048

Members (20):
SRP68 CEMIP TOMM20 KDELR1 SEC61A1 PEX5L KDELR2 AP2M1 KCNIP2 BABAM2 PEX7 SEC61A2 SRP54 SRP14 KDELR3 TOMM70 AP2B1 PEX19 PEX5 PEX39
